Glis3 (GLIS family zinc finger 3)
Mus musculus, TFLink, small-scale evidence

Targets (1):
- Neurog3 (neurogenin 3): inferred by curator [TRRUST]; PMID 29087512, 21786021
